Organism: Caenorhabditis elegans
Source: WormEnrichr library Anatomic Associations WormBase 2018
Set type: genes associated with an anatomical structure

Genes (10):
- crim-1 (Cysteine-rich motor neuron 1 protein;Cysteine-rich motor neuron 1 protein-like)
- unc-129 (BMP-like protein unc-129)
- vab-7 (Homeobox protein vab-7)
- unc-17 (Vesicular acetylcholine transporter unc-17)
- cfi-1 (AT-rich interactive domain-containing protein cfi-1)
- ace-2 (Carboxylic ester hydrolase)
- cho-1 (High-affinity choline transporter 1)
- dbl-1 (Protein dbl-1)
- efn-2 (Ephrin RBD domain-containing protein)
- ceh-17 (Homeobox protein ceh-17)

Gene set: DB5(WBbt:0004842)
